GO term: meiotic spindle midzone
Species: Candida dubliniensis CD36
Database: Gene Ontology annotations
Description: The area in the center of the meiotic spindle where the spindle microtubules from opposite poles overlap.
Identifier: GO:1990385
Parent terms: is a spindle midzone; part of meiotic spindle
Aspect: cellular component
Evidence codes: IEA electronic annotation

Genes annotated directly (1):
- IPL1 (aurora kinase): located in, IEA
